RNA processing
Schizosaccharomyces pombe, Gene Ontology annotations

Any process involved in the conversion of one or more primary RNA transcripts into one or more mature RNA molecules.

Identifier: GO:0006396
Parent terms: is a primary metabolic process; part of gene expression; part of RNA biosynthetic process
Child terms with annotated genes: tRNA-type intron splice site recognition and cleavage (4); mitochondrial RNA processing (20); RNA 5'-end processing (21); rRNA processing (207); mRNA processing (199); tRNA processing (106); RNA splicing (164); snRNA processing (24); RNA 3'-end processing (64); sno(s)RNA processing (18); regulatory ncRNA processing (10); lncRNA processing (2)
Aspect: biological process
Further genes annotated only to more specific terms: 456
Evidence codes: IBA biological aspect of ancestor; IEA electronic annotation; NAS non-traceable author statement; TAS traceable author statement

Genes annotated directly (15):
- csl4 (exosome subunit Csl4): involved in, NAS PMID:29906447; IEA
- dis3 (3'-5' exoribonuclease subunit Dis3): involved in, NAS PMID:29906447
- fcf2 (rRNA processing protein Fcf2): involved in, IBA
- mtr3 (exosome complex component mtr3): involved in, NAS PMID:29906447
- rex4 (exoribonuclease Rex4): involved in, IBA
- rrp4 (exosome subunit Rrp4): involved in, NAS PMID:29906447
- rrp40 (exosome subunit Rrp40): involved in, NAS PMID:29906447
- rrp41 (exosome 3'-5' phosphorolytic exoribonuclease Rrp41): involved in, NAS PMID:29906447
- rrp42 (exosome subunit Rrp42): involved in, NAS PMID:29906447
- rrp43 (exosome subunit Rrp43): involved in, NAS PMID:29906447; IEA
- rrp45 (exosome subunit Rrp45): involved in, NAS PMID:29906447; IEA
- rrp46 (exosome subunit Rrp46): involved in, NAS PMID:29906447
- rrp6 (exosome 3'-5' exoribonuclease subunit Rrp6): involved in, NAS PMID:29906447; IEA
- tfx1 (translin family protein): involved in, TAS PMID:36098897
- tsn1 (translin): involved in, TAS PMID:36098897

Genes annotated directly: involved in, IEA (37):
- cbf5 (pseudouridylate synthase Cbf5)
- cca1 (tRNA nucleotidyltransferase)
- cca2 (ATP/CTP tRNA nucleotidyltransferase)
- cwf3 (protein Cwf3)
- cwf4 (protein Cwf4)
- dcr1 (dicer)
- grc3 (polynucleotide kinase Grc3)
- lsm4 (U6 snRNP-associated protein Lsm4)
- mrm1 (ribose methyltransferase)
- mrpl15 (mitochondrial 54S ribosomal protein mL57)
- mrpl3 (mitochondrial 54S ribosomal protein mL44)
- nat10 (rRNA/tRNA cytidine N-acetyltransferase)
- nop2 (RNA methyltransferase Nop2)
- pac1 (double-strand-specific ribonuclease Pac1)
- pop4 (Rnase P/MRP subunit)
- pop7 (Rnase P/MRP subunit Pop7)
- prp1 (U4/U6-U5 snRNP complex subunit Prp1)
- prp11 (ATP-dependent RNA helicase Prp11)
- prp24 (RNA-binding protein Prp24)
- prp39 (U1 snRNP-associated protein Prp39)
- pus4 (tRNA pseudouridine synthase)
- rbm8 (RNA-binding protein)
- rcl1 (rRNA processing protein)
- rna14 (cleavage and polyadenylation specificity factor complex subunit Rna14)
- rpp21 (RNase MRP subunit)
- rpr2 (RNase P subunit Rpr2)
- rrp5 (U3 snoRNP-associated protein Rrp5)
- saf1 (splicing-associated factor Saf1)
- sap114 (U2 snRNP-associated protein Sap114)
- sla1 (La-motif domain-containing protein)
- smd1 (Sm snRNP core protein Smd1)
- smd3 (Sm snRNP core protein Smd3)
- SPOM_SPAC22H10.05C (cleavage and polyadenylation specificity factor complex subunit)
- tad1 (tRNA specific adenosine deaminase)
- trm2 (tRNA (uracil(54)-C(5))-methyltransferase)
- utp6 (U3 snoRNP-associated protein Utp6)
- ysh1 (cleavage and polyadenylation specificity factor complex endoribonuclease subunit Ysh1)

Complexes and other annotated entities (1):
- Nucleolar exosome complex: involved in, NAS PMID:29906447
